Set: weighted
Species: Homo sapiens
Database: Harmonizome dataset GeneRIF Biological Term Annotations
Set type: biological term
Association: gene-biological term associations from literature-supported statements describing functions of genes
Measurement: association by literature curation

Genes (10):
- DLK1 (delta like non-canonical Notch ligand 1)
- F2 (coagulation factor II, thrombin)
- FA2H (fatty acid 2-hydroxylase)
- FTO (FTO alpha-ketoglutarate dependent dioxygenase)
- IL6 (interleukin 6)
- LRRK2 (leucine rich repeat kinase 2)
- PARK7 (Parkinsonism associated deglycase)
- PINK1 (PTEN induced kinase 1)
- PRKN (parkin RBR E3 ubiquitin protein ligase)
- TCF7L2 (transcription factor 7 like 2)
